Set: cellular respiration (GO:0045333)
Species: Caenorhabditis elegans
Database: WormEnrichr library GO Biological Process GeneRIF Predicted zscore
Set type: genes predicted for the term from their co-expression with genes already linked to it

Genes (200):
unc-9 kin-1 acy-3 hda-4 mrp-1 Y43E12A.2 svh-5 bam-2 ncr-1 sek-1 gly-6 ncs-2 tom-1 unc-18 F33G12.6 fmil-1 attf-4 rhgf-1 fln-2 frm-3 pes-4 zyx-1 K05F1.6 iff-2 tmem-24
kin-2 lin-14 jph-1 hlh-30 lin-2 bar-1 atgp-1 unc-73 C14A4.12 F42C5.9 unc-53 unc-2 F43B10.1 mab-31 egl-44 fbxl-1 zfh-2 pat-12 nhr-14 F21D12.3 fut-8 pan-1 sem-4 nhr-45 F28C1.3
deb-1 rpy-1 nrfl-1 lgc-39 klp-4 unc-83 rpl-11.2 egl-30 dyc-1 cdk-14 sup-12 W06H8.6 ftt-2 dep-1 exc-5 clc-8 B0198.3 rig-3 H11E01.3 pde-4 daf-5 rig-6 ldb-1 dnj-20 F54E4.3
C26D10.6 egl-19 unc-13 zag-1 asd-2 T14B1.1 egl-8 dnbp-1 ptp-1 mdl-1 F28E10.1 inx-13 unc-49 aex-3 lin-17 ZC190.4 exc-7 T19C3.4 tsp-14 F11D5.1 mig-39 W03G11.4 R03H10.2 egal-1 sdpn-1
nhx-4 nep-21 sup-37 unc-36 gid-2 W05B5.1 wdr-62 gfrl-1 ceh-18 abts-3 unc-10 unc-115 apl-1 plx-2 arrd-25 lec-3 T13H5.1 plc-1 egl-13 ptp-3 H10E21.5 camt-1 K02A6.3 tmem-184 F46G10.2
uig-1 nep-11 rpl-23A.1 slo-2 sma-9 inx-1 K09F5.6 nhl-1 pry-1 tag-343 C11E4.6 unc-14 inx-5 pitp-1 cnb-1 unc-82 rrc-1 jmjd-3.1 dlk-1 soc-2 C34F6.10 rskn-2 oac-46 C02B10.3 ucr-2.1
nlg-1 clip-1 lim-9 hlb-1 Y64G10A.7 cpna-5 lron-3 nhr-3 F14B8.5 efn-2 aat-5 klc-2 unc-43 F32B5.7 slo-1 miz-1 rgl-1 tax-6 lev-10 unc-103 frm-7 eps-8 saeg-1 shn-1 hif-1
vhp-1 R05G6.10 spv-1 ccch-1 egl-15 F26F12.3 T28D6.4 fdgt-1 kcc-2 syd-1 kin-29 tpa-1 unc-1 tmc-2 ncx-2 nhr-1 F10G8.8 T23F2.2 nrx-1 prmn-1 lin-59 rfip-1 F54D1.6 scd-1 gei-1
